ZNF749
Homo sapiens, miEAA, NPInter mature

microRNAs (8):
- hsa-miR-323a-3p
- hsa-miR-3167
- hsa-miR-23a-3p
- hsa-miR-130a-3p
- hsa-miR-23c
- hsa-miR-212-5p
- hsa-miR-362-5p
- hsa-miR-23b-3p
